Set: GOMF_PHOSPHATIDYLINOSITOL_3_KINASE_REGULATORY_SUBUNIT_BINDING
Species: Homo sapiens
Database: MSigDB 2026.2.Hs, GO molecular function
Description: phosphatidylinositol 3-kinase regulatory subunit binding
Exact source: GO:0036312

Members (12):
- FOXM1 (forkhead box M1)
- PIK3R2 (phosphoinositide-3-kinase regulatory subunit 2)
- PIK3R1 (phosphoinositide-3-kinase regulatory subunit 1)
- NLRC3 (NLR family CARD domain containing 3)
- CD2AP (CD2 associated protein)
- DAB2IP (DAB2 interacting protein)
- SACK1A (scaffolding CK1 anchoring protein A)
- SACK1B (scaffolding CK1 anchoring protein B)
- PTPN13 (protein tyrosine phosphatase non-receptor type 13)
- CBL (Cbl proto-oncogene)
- FBXL2 (F-box and leucine rich repeat protein 2)
- PIK3AP1 (phosphoinositide-3-kinase adaptor protein 1)
